Organism: Mus musculus
Source: miEAA, miRWalk GO mature

microRNAs (27):
- mmu-miR-101a-3p
- mmu-miR-206-3p
- mmu-miR-199a-3p
- mmu-miR-297a-5p
- mmu-miR-24-3p
- mmu-miR-17-5p
- mmu-miR-15a-5p
- mmu-miR-223-3p
- mmu-miR-340-5p
- mmu-miR-758-3p
- mmu-let-7b-5p
- mmu-miR-219a-5p
- mmu-miR-301b-3p
- mmu-miR-124-3p
- mmu-miR-181a-5p
- mmu-miR-362-5p
- mmu-miR-26a-5p
- mmu-miR-7b-5p
- mmu-miR-34b-5p
- mmu-miR-467b-5p
- mmu-miR-9-5p
- mmu-miR-425-5p
- mmu-miR-149-5p
- mmu-miR-136-5p
- mmu-miR-181b-5p
- mmu-miR-190a-5p
- mmu-miR-541-5p

microRNA set: GO0006633 fatty acid biosynthetic process
